Gene list: PMC2263127-pone.0001816.s001.xls-androgen Down Chen-Symbol
Species: Homo sapiens
Database: Enrichr library Rummagene signatures
Study: PMC2263127
Set type: gene sets mined from supplementary tables of open-access papers
Resource: https://rummagene.com/

Labelled down (711):
ABCA1, ABCA12, ABCG1, ABHD10, ABHD14A, ABLIM1, ACAT1, ACKR3, ACOT13, ACYP2, ADAM2, ADAM22, ADD3, ADGRG6, ADH5, ADM, ADORA2B, AGA, AHCYL1, AHI1, AK1, AKAP13, AKR1B10, AKR1B15, AKR1C1,
AKR1C2, AKR1C3, AKR1C4, AKTIP, ALCAM, ALDH2, AMIGO2, AMOTL2, ANGPT2, ANK3, ANKRD12, ANKRD13A, ANKRD28, ANO10, ANXA9, AP5M1, ARHGAP29, ARHGEF3, ARL3, ARL6IP5, ASAP2, ASS1, ATF3, ATG3, ATG5,
ATIC, ATM, ATP1B1, ATP1B3, ATP2B1, ATP6V1H, ATRAID, ATRX, AUTS2, B4GALT5, BAG1, BBLN, BBS9, BCAS1, BCHE, BIRC3, BMERB1, BTBD1, BTD, BTG2, BTN2A1, BTN2A2, BTN2A3P, CA12, CAB39,
CALD1, CALM1, CAMK2G, CAMK2N1, CAMLG, CAMSAP2, CAPZA2, CARM1, CASK, CAT, CBLB, CBR3, CCDC28B, CCL20, CCNB1IP1, CCNI, CD200, CD24, CD59, CDH1, CDH2, CDHR1, CDK8, CDKN1A, CDKN2A,
CDR2L, CELF1, CEP68, CERK, CHD4, CHN1, CLCN3, CLSTN1, CLU, CMTM6, CNOT2, COBL, COG2, COL16A1, COL18A1, COL3A1, COL5A2, COLEC12, COX4I1, COX7A2, COX7A2P2, CPD, CRBN, CREBL2, CRLF1,
CRTC3, CSNK1E, CTBP1, CTBP2, CTDSPL, CTSF, CTSH, CUL3, CUTA, CUX1, CXCL1, CXCL2, CXCL3, CYB5R2, CYFIP2, DAPK2, DCAF10, DCP1A, DCUN1D1, DDC, DDIT4, DDX10, DDX47, DENND2B, DEPP1,
DEPTOR, DHX8, DIMT1, DIO3, DIXDC1, DKC1, DLG1, DNAAF11, DNAI7, DNAJC12, DOCK10, DOK4, DPP8, DPYSL2, DPYSL4, DUSP21, DYNC1I1, DYNLT1, EEF1A2, EEF1B2, EFCAB11, EFHC2, EFNB3, EHD1, EHMT2,
EIF1, EIF1B, EIF3A, EIF3G, EIF3H, EIF3K, EIF5, ELF3, ENO2, ENOX2, ENSA, EPHA3, EPM2A, EPRS1, EPS8, ERC1, ERCC1, ERGIC3, ESF1, ESRRG, ETFB, EXPH5, F8, FABP6, FAM13B,
FAM162A, FAM171A1, FBXO2, FBXO7, FBXO9, FBXW7, FDX1, FEZ1, FGF13, FKBP9, FOLH1, FOLH1B, FOXD1, FOXN3, FRMPD1, FTH1, FTL, FTO, FUT8, FZD3, GALNT10, GALNT3, GALR1, GAS6, GBP1,
GBP2, GBP3, GEM, GLS, GNB5, GNPTAB, GPER1, GPHN, GPR137B, GPR161, GPR63, GPX4, GRAMD1C, GRB10, GRB2, GRIK1, GSTA1, GSTA2, GSTA3, GSTA5, GTF2H1, GUCY1A2, GUCY1B1, GUSB, HADHB,
HBEGF, HEATR1, HEBP1, HERC1, HEXA, HEXB, HOXA10, HOXA5, HOXA9, HOXC13, HSDL2, HSPA1L, HSPB1, HSPB8, HTT, ID1, ID3, IFT38, IGFBP3, IL1RN, IL6R, IL6ST, INKA2, INSIG2, INTS8,
IRF6, IRX5, ISG15, ITGB1, ITGB4, ITM2C, ITPR1, ITPRID2, JARID2, JRK, JUNB, KCNG1, KCNQ1, KCNS3, KDM4C, KDM5B, KDM6A, KHDC4, KHDRBS3, KIF3C, KIF5B, KLF8, KLHL20, KLHL21, KLHL24,
KRT20, KYNU, LAMP2, LAPTM4A, LAPTM4B, LBR, LEPR, LGALS3BP, LGALS8, LHFPL2, LIMA1, LMO4, LPAR6, LPCAT4, LPGAT1, LRBA, LRRC49, LSM14A, LTA4H, LTN1, LUM, LY96, LYN, LYRM4, LYST,
MACROH2A1, MAFG, MAN1A1, MAN1A2, MANEA, MAP1B, MAP3K13, MAPK1IP1L, MAPKAPK2, MAPRE2, MARF1, MAST4, MATN2, MBNL2, MCUR1, ME2, MED13, METRN, MGLL, MID1, MMP10, MMP16, MMP24, MMUT, MORC3,
MPV17, MRPS18B, MRPS27, MSRB2, MTCP1, MTDH, MXI1, MYB, MYH10, MYL6B, MYLIP, MYLK, MYO6, MYRIP, MYT1, NAA35, NAALAD2, NAB1, NAMPT, NARS1, NCAM2, NCOA2, NCOA3, NDRG3, NDUFAF4,
NDUFB4, NDUFB8, NEFH, NEK1, NEK7, NET1, NFATC1, NFIL3, NFKB1, NFU1, NLGN1, NME7, NOX1, NPEPPS, NQO1, NR3C1, NR4A2, NREP, NRXN1, NSA2, NTS, NUAK1, NUDT4, OARD1, OAZ1,
OCLN, OGA, OPRK1, OPTN, OSR2, PABPN1, PAFAH1B1, PAFAH1B3, PAK2, PARP4, PATZ1, PBLD, PBRM1, PBX1, PCDH11X, PCDH11Y, PCM1, PCSK6, PDLIM2, PDP1, PDSS2, PDZK1IP1, PEG3, PFN2, PHGDH,
PHKB, PHLDA2, PHYH, PIGT, PIK3CG, PIK3R3, PIM1, PINK1, PIP, PITX1, PKNOX1, PKP4, PLA2G2A, PLCB4, PLD1, PLEKHM1, PLPP2, PLS3, PMS2, PNISR, PNMA2, POLR3C, POMP, POU2F1, PPA2,
PPIG, PPP1R12A, PPP2R1B, PPP2R2A, PPP2R5C, PREPL, PRKD1, PRPF3, PRPF4, PRPF6, PRPSAP2, PRRC2C, PSAP, PSMB10, PSMC2, PSMD4, PSME2, PSME4, PTGER3, PTHLH, PTPRB, PTPRK, PTPRR, PURA, PXMP2,
QSOX1, R3HCC1L, RAB27B, RAB3GAP1, RAB3GAP2, RAB6A, RAB6C, RAB6D, RABEPK, RABGAP1L, RABL3, RAC1, RAE1, RAI14, RALB, RALGPS1, RAMP1, RAP1B, RAP1BL, RAP1GDS1, RB1CC1, RBBP6, RBFOX2, RBL2, RBM39,
RBPMS, RCAN2, REEP1, REL, REXO2, RGL1, RGS17, RIDA, RIGI, RIMS1, RIMS3, RMND1, RNF19A, RNF34, RNF6, ROCK1, ROCK2, RPAP2, RPF1, RPL10A, RPL19, RPL22, RPL31, RPL37, RPLP2,
RPS11, RPS21, RPS6KA5, RPS9, RRAGC, RSAD2, RSRC1, RTN4, RUFY3, SAMM50, SAP18, SCAF11, SCAPER, SCP2, SCPEP1, SCYL3, SDC2, SDC4, SELENBP1, SEMA6A, SERINC3, SERPINB5, SERPINB7, SERPINI1, SET,
SETSIP, SFXN3, SGMS1, SGPL1, SH3BP5, SHOC2, SI, SIAH1, SIRT5, SKAP2, SKP1, SLC12A6, SLC18A2, SLC1A1, SLC22A17, SLC3A2, SLC9A3, SLITRK3, SMAD1, SMARCC2, SMARCD3, SMARCE1, SMC3, SMC5, SMG6,
SMN1, SMN2, SMYD3, SNRK, SNX5, SNX7, SORBS2, SORL1, SOWAHC, SOX4, SP100, SPATA20, SPATS2L, SPINT2, SPRR1A, SPTLC1, SQOR, SQSTM1, SRD5A3, SRSF7, SSBP2, ST3GAL1, ST6GALNAC4, ST6GALNAC5, ST7,
STAC, STAG2, STBD1, STK3, STN1, SVIL, SWAP70, SYF2, SYNE3, SYT1, TAF7, TAPBP, TAPBPL, TASOR2, TAX1BP1, TBC1D22A, TBC1D5, TBCD, TCEA1, TCEA2, TCF3, TCF4, TCFL5, TCIM, TDRD3,
TERF2, TFF1, TFIP11, TLE1, TLE3, TM7SF2, TMBIM6, TMEM51, TMEM59, TMOD1, TNFAIP1, TNFRSF12A, TNFRSF21, TNFSF15, TNIK, TNIP1, TNKS, TNPO3, TOMM7, TOP1, TOR1AIP1, TOX3, TPGS2, TPP2, TPTEP2-CSNK1E,
TRIB1, TRIM16, TRIM16L, TRIM45, TRPS1, TSPAN3, TSPAN5, TSPAN8, TTC3, TUBA1A, TUBG2, TULP4, TXNIP, UBA3, UBAP1, UBD, UBE2I, UBP1, UBXN4, UFL1, UGCG, UGT2B10, UGT2B11, UGT2B15, UGT2B17,
UGT2B28, UGT2B4, UGT2B7, UPK3A, USP11, USP3, USP34, VBP1, VGLL4, VIM, VOPP1, VPS8, VWA5A, WAC, WASHC2A, WASHC2C, WASHC4, WSB1, WWP1, WWP2, XPA, YIPF5, YWHAB, ZBTB20, ZBTB43,
ZC4H2, ZFHX4, ZFP36L1, ZMYM4, ZMYND11, ZNF212, ZNF277, ZNF281, ZNF292, ZNF365, ZRANB1
